# Charcot-Marie-Tooth disease type 2H

Organism: Homo sapiens
Source: Orphanet rare diseases and associated genes

Charcot-Marie-Tooth disease, type 2H (CMT2H, also referred to as CMT4C2) is an axonal CMT peripheral sensorimotor polyneuropathy associated with pyramidal involvement.

Associated genes (1):
- GDAP1 (ganglioside induced differentiation associated protein 1): candidate gene tested, (not yet assessed) PMID:20301462

Identifier: ORPHA:101102
Parent terms: is a Autosomal recessive axonal hereditary motor and sensory neuropathy
